# Periorbital fullness

Organism: Homo sapiens
Source: Human Phenotype Ontology gene annotations

Increase in periorbital soft tissue.

Genes with this phenotype in their diseases (50):
- MAB21L2 (mab-21 like 2): colobomatous microphthalmia-rhizomelic dysplasia syndrome (OMIM:615877)
- PEX19 (peroxisomal biogenesis factor 19): peroxisome biogenesis disorder 12A (Zellweger) (OMIM:614886, 1/1)
- SETD2 (SET domain containing 2, histone lysine methyltransferase): Rabin-Pappas syndrome (OMIM:620155, 8/12)
- NSD2 (nuclear receptor binding SET domain protein 2): Rauch-Steindl syndrome (OMIM:619695, 1/1)
- RPS23 (ribosomal protein S23): brachycephaly, trichomegaly, and developmental delay (OMIM:617412, 1/2)
- YY1 (YY1 transcription factor): Gabriele-de Vries syndrome (ORPHA:506358, frequent); Gabriele de Vries syndrome (OMIM:617557, 6/10)
- RBL2 (RB transcriptional corepressor like 2): Brunet-Wagner neurodevelopmental syndrome (OMIM:619690, 2/2)
- ARX (aristaless related homeobox): intellectual disability, X-linked, with or without seizures, ARX-related (OMIM:300419, occasional)
- ARID2 (AT-rich interaction domain 2): Coffin-Siris syndrome 6 (OMIM:617808, 1/1)
- MLXIPL (MLX interacting protein like): Williams-Beuren syndrome (OMIM:194050, frequent)
- H4C3 (H4 clustered histone 3): Tessadori-van Haaften neurodevelopmental syndrome 1 (OMIM:619758, 1/3)
- ATP6V1E1 (ATPase H+ transporting V1 subunit E1): autosomal recessive cutis laxa type 2C (OMIM:617402, 2/2)
- NRAS (NRAS proto-oncogene, GTPase): large congenital melanocytic nevus (OMIM:137550)
- WDR4 (WDR4 tRNA N7-guanosine methyltransferase non-catalytic subunit): Galloway-Mowat syndrome 6 (OMIM:618347, 2/3)
- KMT2B (lysine methyltransferase 2B): intellectual developmental disorder, autosomal dominant 68 (OMIM:619934, 1/9)
- PCGF2 (polycomb group ring finger 2): turnpenny-fry syndrome (OMIM:618371, 9/13)
- TASP1 (taspase 1): Suleiman-El-Hattab syndrome (OMIM:618950, 4/4)
- SPEN (spen family transcriptional repressor): Radio-Tartaglia syndrome (OMIM:619312, 4/32)
- HS2ST1 (heparan sulfate 2-O-sulfotransferase 1): neurofacioskeletal syndrome with or without renal agenesis (OMIM:619194, 1/4)
- KMT2E (lysine methyltransferase 2E (inactive)): O'Donnell-Luria-Rodan syndrome (OMIM:618512)
- H4C5 (H4 clustered histone 5): Tessadori-Van Haaften neurodevelopmental syndrome 3 (OMIM:619950, 1/17)
- HRAS (HRas proto-oncogene, GTPase): large congenital melanocytic nevus (OMIM:137550)
- TUBB (tubulin beta class I): skin creases, congenital symmetric circumferential, 1 (OMIM:156610)
- DOCK7 (dedicator of cytokinesis 7): Early-onset epileptic encephalopathy-cortical blindness-intellectual disability-facial dysmorphism syndrome (ORPHA:411986, frequent); developmental and epileptic encephalopathy, 23 (OMIM:615859, 2/3)
- RNU2-2 (RNA, U2 small nuclear 2): developmental and epileptic encephalopathy 119 (OMIM:621304, 1/1)
- H4C11 (H4 clustered histone 11): Tessadori-van Haaften neurodevelopmental syndrome 2 (OMIM:619759, 1/1)
- CHD1 (chromodomain helicase DNA binding protein 1): Pilarowski-Bjornsson syndrome (OMIM:617682, 3/5)
- ASXL3 (ASXL transcriptional regulator 3): Bainbridge-Ropers syndrome (OMIM:615485, 1/1)
- ZFX (zinc finger protein X-linked): intellectual developmental disorder, X-linked, syndromic 37 (OMIM:301118, 1/18)
- FBXO11 (F-box protein 11): intellectual developmental disorder with dysmorphic facies and behavioral abnormalities (OMIM:618089, 1/20)
- CLPB (ClpB family mitochondrial disaggregase): 3-methylglutaconic aciduria, type VIIB (OMIM:616271, 1/5)
- TRIO (trio Rho guanine nucleotide exchange factor): intellectual developmental disorder, autosomal dominant 44, with microcephaly (OMIM:617061, 2/4)
- PPP2CA (protein phosphatase 2 catalytic subunit alpha): Houge-Janssens syndrome 3 (OMIM:618354, 2/16)
- MAP3K7 (mitogen-activated protein kinase kinase kinase 7): cardiospondylocarpofacial syndrome (OMIM:157800, 6/6)
- EDEM3 (ER degradation enhancing alpha-mannosidase like protein 3): congenital disorder of glycosylation, type 2v (OMIM:619493, 1/12)
- GATAD2B (GATA zinc finger domain containing 2B): Severe intellectual disability-poor language-strabismus-grimacing face-long fingers syndrome (ORPHA:363686, occasional)
- SRCAP (Snf2 related CREBBP activator protein): developmental delay, hypotonia, musculoskeletal defects, and behavioral abnormalities (OMIM:619595)
- FGFR2 (fibroblast growth factor receptor 2): LADD syndrome 1 (OMIM:149730)
- MED13 (mediator complex subunit 13): intellectual developmental disorder 61 (OMIM:618009)
- ELN (elastin): Williams-Beuren syndrome (OMIM:194050, frequent)
- ANKRD17 (ankyrin repeat domain 17): Chopra-Amiel-Gordon syndrome (OMIM:619504, 6/24)
- GNE (glucosamine (UDP-N-acetyl)-2-epimerase/N-acetylmannosamine kinase): sialuria (OMIM:269921); Sialuria (ORPHA:3166, very frequent)
- FTSJ1 (FtsJ RNA 2'-O-methyltransferase 1): intellectual developmental disorder, X-linked 9 (OMIM:309549)
- TWIST2 (twist family bHLH transcription factor 2): focal facial dermal dysplasia type III (OMIM:227260, 23/23)
- PLPBP (pyridoxal phosphate binding protein): epilepsy, early-onset, vitamin B6-dependent (OMIM:617290, 1/4)
- VPS33A (VPS33A core subunit of CORVET and HOPS complexes): Mucopolysaccharidosis-like syndrome with congenital heart defects and hematopoietic disorders (ORPHA:505248, occasional)
- TCP1 (t-complex 1): intellectual developmental disorder with polymicrogyria and seizures (OMIM:621021, 1/1)
- RBMX (RNA binding motif protein X-linked): intellectual developmental disorder, X-linked, syndromic, Shashi type (OMIM:300238, 7/7)
- NRCAM (neuronal cell adhesion molecule): neurodevelopmental disorder with neuromuscular and skeletal abnormalities (OMIM:619833, 1/8)
- CD40LG (CD40 ligand): hyper-IgM syndrome type 1 (OMIM:308230, 1/1)

Genes in whose patients this phenotype was looked for and not seen (1):
- SETD2 : autosomal dominant intellectual developmental disorder 70 (OMIM:620157, 0/3)

Identifier: HP:0000629
Synonyms: Periorbital puffiness; Periorbital swelling; Puffiness around eye; Puffy eyes; Swelling around the eyes
Parent terms: is a Abnormality of the periorbital region
